SYT11
Homo sapiens, miEAA, miRTarBase mature

microRNAs (13):
hsa-miR-548s, hsa-miR-3926, hsa-miR-10b-5p, hsa-miR-4684-5p, hsa-miR-4786-3p, hsa-miR-218-5p, hsa-miR-6849-3p, hsa-miR-16-5p, hsa-miR-3190-5p, hsa-miR-95-5p, hsa-miR-3675-3p, hsa-miR-606, hsa-miR-205-3p
